GO term: ribose-5-phosphate adenylyltransferase activity
Species: Arabidopsis thaliana
Database: Gene Ontology annotations
Description: Catalysis of the reaction: D-ribose 5-phosphate + ADP + H+ = ADP-ribose + phosphate.
Identifier: GO:0047345
Synonyms: ADP:ribose-5-phosphate adenylyltransferase activity
Parent terms: is a adenylyltransferase activity
Aspect: molecular function
Evidence codes: NAS non-traceable author statement

Genes annotated directly (1):
- AT5G18200 (putative galactose-1-phosphate uridyltransferase): enables, NAS PMID:16519510
